Organism: Drosophila melanogaster
Source: Gene Ontology annotations
Aspect: cellular component
Evidence codes: IBA biological aspect of ancestor

Genes annotated directly (2):
- CG9107 (uncharacterized protein): part of, IBA
- Mat89Ba (Maternal transcript 89Ba): part of, IBA

GO term: UTP-C complex
A protein complex that forms a subcomplex of the 90S preribosome. In S. cerevisiae, it is composed of Rrp7p, Utp22p, Ckb1p, Cka1p, Ckb2p and Cka2p.
Identifier: GO:0034456
Synonyms: Rrp7p-containing subcomplex of 90S preribosome
Parent terms: is a nuclear protein-containing complex; part of nucleolus; part of 90S preribosome
